Organism: Caenorhabditis elegans
Source: Gene Ontology annotations
Aspect: biological process
Evidence codes: IBA biological aspect of ancestor; IEA electronic annotation

Genes annotated directly (4):
- dcap-1 (mRNA-decapping enzyme 1): involved in, IBA
- edc-3 (DFDF domain-containing protein): involved in, IBA
- edc-4 (FHA domain-containing protein): involved in, IEA; IBA
- ntl-4 (CCR4-NOT transcription complex subunit 4): involved in, IBA

GO term: deadenylation-independent decapping of nuclear-transcribed mRNA
Cleavage of the 5'-cap of a nuclear-transcribed mRNA that is independent of poly(A) tail shortening.
Identifier: GO:0031087
Synonyms: deadenylylation-independent decapping
Parent terms: is a mRNA methylguanosine-cap decapping; part of nuclear-transcribed mRNA catabolic process, deadenylation-independent decay
